Organism: Homo sapiens
Source: miEAA, NPInter mature

microRNAs (2):
hsa-miR-346 hsa-miR-874-3p

microRNA set: NONHSAG008994
